Gene set: Fructose
Species: Homo sapiens
Database: Harmonizome dataset CTD Gene-Chemical Interactions
Description: A ketohexose that is an isomer of glucose. (Chemical Entities of Biological Interest Ontology, CHEBI_28757)
Link: http://ctdbase.org/detail.go?type=chem&acc=D005632
Set type: chemical
Association: gene-chemical associations by manual literature curation
Measurement: association by literature curation

Genes (84):
- ACACA (acetyl-CoA carboxylase alpha)
- ACTA2 (actin alpha 2, smooth muscle)
- ADIPOQ (adiponectin, C1Q and collagen domain containing)
- AGER (advanced glycosylation end-product specific receptor)
- AGT (angiotensinogen)
- AKT1 (AKT serine/threonine kinase 1)
- APOA1 (apolipoprotein A1)
- APOB (apolipoprotein B)
- CAT (catalase)
- CCL2 (C-C motif chemokine ligand 2)
- CHRM2 (cholinergic receptor muscarinic 2)
- CHRM3 (cholinergic receptor muscarinic 3)
- CP (ceruloplasmin)
- CREB1 (cAMP responsive element binding protein 1)
- CRP (C-reactive protein)
- EDN1 (endothelin 1)
- EGF (epidermal growth factor)
- EIF2AK3 (eukaryotic translation initiation factor 2 alpha kinase 3)
- EIF2S1 (eukaryotic translation initiation factor 2 subunit alpha)
- FASN (fatty acid synthase)
- FBP1 (fructose-bisphosphatase 1)
- G6PC1 (glucose-6-phosphatase catalytic subunit 1)
- G6PD (glucose-6-phosphate dehydrogenase)
- GCG (glucagon)
- GCK (glucokinase)
- GHRL (ghrelin and obestatin prepropeptide)
- GNAT3 (G protein subunit alpha transducin 3)
- GPLD1 (glycosylphosphatidylinositol specific phospholipase D1)
- GPX4 (glutathione peroxidase 4)
- GSR (glutathione-disulfide reductase)
- HMOX1 (heme oxygenase 1)
- HNF4A (hepatocyte nuclear factor 4 alpha)
- HSPA5 (heat shock protein family A (Hsp70) member 5)
- HSPD1 (heat shock protein family D (Hsp60) member 1)
- ICAM1 (intercellular adhesion molecule 1)
- IL18 (interleukin 18)
- IL1B (interleukin 1 beta)
- IL2 (interleukin 2)
- IL6 (interleukin 6)
- INS (insulin)
- INSIG1 (insulin induced gene 1)
- INSR (insulin receptor)
- IRS1 (insulin receptor substrate 1)
- IRS2 (insulin receptor substrate 2)
- KHK (ketohexokinase)
- KLK1 (kallikrein 1)
- LEP (leptin)
- MLXIPL (MLX interacting protein like)
- MT-ATP6 (mitochondrially encoded ATP synthase 6)
- NGF (nerve growth factor)
- NOS2 (nitric oxide synthase 2)
- NOS3 (nitric oxide synthase 3)
- NR2F1 (nuclear receptor subfamily 2 group F member 1)
- OAT (ornithine aminotransferase)
- PAIP2 (poly(A) binding protein interacting protein 2)
- PCK1 (phosphoenolpyruvate carboxykinase 1)
- PPARA (peroxisome proliferator activated receptor alpha)
- PPARGC1A (PPARG coactivator 1 alpha)
- PTMA (prothymosin alpha)
- PYY (peptide YY)
- RBMX (RNA binding motif protein X-linked)
- RELA (RELA proto-oncogene, NF-kB subunit)
- RETN (resistin)
- SERPINE1 (serpin family E member 1)
- SGK1 (serum/glucocorticoid regulated kinase 1)
- SHBG (sex hormone binding globulin)
- SIRT1 (sirtuin 1)
- SLC2A11 (solute carrier family 2 member 11)
- SLC2A2 (solute carrier family 2 member 2)
- SLC2A5 (solute carrier family 2 member 5)
- SLC2A7 (solute carrier family 2 member 7)
- SLC2A9 (solute carrier family 2 member 9)
- SLC31A1 (solute carrier family 31 member 1)
- SLC5A1 (solute carrier family 5 member 1)
- SOCS3 (suppressor of cytokine signaling 3)
- SOD1 (superoxide dismutase 1)
- SORD (sorbitol dehydrogenase)
- SREBF1 (sterol regulatory element binding transcription factor 1)
- TFAM (transcription factor A, mitochondrial)
- TGFB1 (transforming growth factor beta 1)
- TNF (tumor necrosis factor)
- UCP3 (uncoupling protein 3)
- XBP1 (X-box binding protein 1)
- XDH (xanthine dehydrogenase)
